RP11-714G18.1
Homo sapiens, LncTarD

Positively regulated targets (1):
- LRP2BP (LRP2 binding protein): Atherosclerosis, transcriptional regulation, cell migration(-); PMID 29363163
